# CD93

Organism: Homo sapiens
Source: Enrichr library BioPlex 2017
Set type: proteins that physically interact with the named protein or belong to its complex
Resource: http://bioplex.hms.harvard.edu/

Genes (10):
ACP2, ASPH, CLDND1, CNTNAP1, ECSIT, KCTD17, MEMO1, ORC4, RARS1, RNF114
